Organism: Homo sapiens
Source: miEAA, miRTarBase mature

microRNAs (14):
- hsa-miR-10a-5p
- hsa-miR-1277-5p
- hsa-miR-4747-3p
- hsa-miR-34a-5p
- hsa-let-7b-5p
- hsa-miR-5011-5p
- hsa-miR-32-5p
- hsa-miR-410-3p
- hsa-miR-92b-3p
- hsa-miR-92a-3p
- hsa-miR-190a-3p
- hsa-miR-6507-5p
- hsa-miR-1295b-3p
- hsa-miR-335-5p

microRNA set: XRN1
